# mmu-miR-322-5p

Organism: Mus musculus
Source: RegNetwork

Targets (1244):
Sms, Siah1a, Cask, Ubxn10, Chd5, Mff, Snrk, Trabd2b, Cdk5r1, Sntb2, Actr1a, Isoc1, Epb41l4b, Cbx5, Ubfd1, Zbtb44, Gse1, Mob3b, Rasl12, Axin2, Zfp46, Pdk4, Nat8l, Gbf1, Ahcyl2,
Tbp, Zswim3, Skor1, Mfn2, Smarcd2, Rsbn1, Son, Taok1, Chst8, Fsd1, Tac1, Shoc2, Arl8b, Cttnbp2nl, Pkdcc, Ptprj, Foxc1, Vstm2a, Mrm2, G2e3, Rnf43, Rnf41, Pcsk5, Pappa, Cnn1,
Nol4l, Ccnd3, Spag7, Ppig, Akt3, Srcin1, Gpcpd1, Dlst, Rorb, Tnrc18, Chek1, Dzip3, Tmem135, Fam76b, Sema6d, Crtac1, 1700018B08Rik, Zkscan2, Adgrl1, Mtfr1l, Dixdc1, Tbx20, Igf1, Adamts5, Dctn1,
Nckipsd, Spry2, Ankrd34c, Dvl2, Selenoi, Chga, Ap3b1, Etv3, Usp12, Pid1, Slc25a37, Fry, Fnbp1l, Pkib, Sertad4, Wdr82, Zfp423, Atxn2, Il17rd, Rad23b, Nxph1, Ranbp3, Nfat5, Mov10, Ndor1,
Adamtsl3, Fgf7, Nuak1, Icmt, Rtcb, Serbp1, Pcdha9, Cc2d1b, Tead4, Ncs1, Plxnc1, Rab6a, Pdcd4, Wdr41, Arhgdia, Cacna1i, Pcdha2, Efna5, Dsel, Parvb, Rassf8, Armcx2, Ptpn4, Nrp2, Bbs9,
Rtl3, Prrc2c, Cbx4, Ski, Pik3ca, Trp53inp2, Ccnd1, Elavl4, Otud7b, Tfap4, Ppfia2, Edem1, Magea13, Jcad, Slc6a4, Nptxr, Wwp1, Rab4b, Cd164, Onecut2, Pcdh17, Zcchc2, Cdc37l1, Ptpn3, Smad3,
Skap2, Retreg2, Cxcl12, Bhmt2, Borcs6, Tmem183a, Ccn4, Rab11fip5, Lmod1, Gramd2b, Spry4, Tspyl2, Fkbp5, Katnb1, Ube4b, Lurap1l, Sesn1, Amotl2, Syt4, Slc2a3, Nrbp1, Crtc3, Gabpb1, Atf7ip2, Cdc6,
Slc13a3, Lrrc73, Gigyf1, Ankrd40, Otud6b, Rsf1, Zyx, Dnajc25, Rasef, Arhgap35, Tmed8, Rbfox2, Omg, Spen, Rpl22, Ube4a, Syvn1, Btrc, Enox1, Cbfa2t3, Cdc14b, Gnai3, Dyrk1b, Pam, Zfp449,
Ythdc1, Csf1, Kctd8, Syde2, Gga2, Rreb1, Pnma3, Fbxl20, Eif3a, Polr2h, Mapkap1, Styk1, Zrsr2, Kyat3, Slc6a11, Sgk1, Ntaq1, Capn6, Bcl2, Synj1, Crkl, Phlpp2, Akap7, Rab14, Igf1r,
Bag5, Mtf1, Phlda3, Clock, Kbtbd2, Pcdha12, Dhdds, Adissp, Tab3, Tmem14a, Myo1c, Uhrf2, Sestd1, Zfp654, En2, Acvr2a, Sall3, Nr1d2, Wnt7a, Ptch1, Ddx1, Anapc15, Bace1, Nr6a1, Nsg1,
Ank2, Pdia6, Zfp362, Syndig1, Actr2, Kpna3, Pth, Adrb2, Gpr174, Cryl1, Nt5dc3, Stk31, Top2a, Ankfy1, Rtl8b, Fam219b, Nlrp4f, Tspan5, Arcn1, Irak2, Zkscan8, Accsl, Camk2b, Gxylt1, Wasl,
Ccdc6, Acsl4, Atxn3, Nup210, Htr4, Pcdha6, Ube2j1, Scn8a, Plpp1, Cdk12, Sp4, Ocrl, Rgs8, Rab9b, C1galt1, Gorasp2, BC003266, Enc1, Runx1t1, Gpr137, Bicd2, Tspan9, Ttpal, Dmtn, Crebrf,
Aatk, Rubcnl, Ppp2r1a, Npr2, Mnt, Kcnc1, Grm7, Ppp3ca, Egln3, Itga8, Zbtb34, Fbxo27, Carm1, Rsrc2, Fermt2, Mllt6, P4htm, Luzp1, G0s2, Cdc25a, Lamc1, Dcaf7, Zer1, Tuba1a, Kbtbd4,
Zcchc3, Rab11fip2, Ell, Tuba4a, Scoc, Rlim, Tmem87a, Klhl18, Dnajc5b, Rnf144b, Rfx2, Bmpr1b, Dll1, Aff4, Bag4, Utp15, Sos1, Kcnq5, Slc20a2, Plpbp, Hmga1, Setd3, Pcdha4, Macf1, Fam135a,
Tada2a, Fgfr1, Pou6f1, Tshr, Zbtb10, Kdsr, Garem1, Avl9, Cpt1c, Tab1, Slc24a3, Rbm6, Bloc1s6, Spryd3, Lrrfip2, Wee1, Klc2, Ap2a1, Rad9a, Snx33, Ezh1, Abl2, Nxt1, Pak5, Dach1,
Syde1, Plrg1, Mtmr4, Prkg1, Cadm1, Phf21a, Arih1, Rnf138, Acox1, Lonrf3, Sdf2, Epha1, Lman2l, Atxn7l3, Nfatc3, Higd1a, Armcx6, Arid4b, Gper1, Psmd14, Eda, Pcdha1, Txlng, Bach2, Gosr1,
Otub1, Gnaq, Rimklb, Qki, Klhdc10, Inpp5j, Mapk9, Smurf1, Hira, Slc12a2, Tmem154, Atp7a, Uhmk1, Kcna1, Mtm1, Smad5, Slc25a15, Mecp2, Vegfa, Zfp148, Stub1, Ubn2, Akap12, Ccnjl, Sipa1l2,
Sowahb, Mapk1ip1l, Bmpr1a, Eif4g2, Ube2v1, Cops2, Seh1l, Dagla, Mllt10, Fam171a2, Rassf4, Ccna1, Ahsa2, Has2, Fchsd2, Tmem150a, Atp6v1b2, Nlgn1, Pcnx1, Cd2ap, Vma21, Rs1, Dcun1d4, Zbtb39, Pip4p2,
Plekhm3, Rdh12, Fancc, Rp2, Btla, Mgp, Usp9x, Pappa2, Gga3, Pcdhac1, Ccnt2, Dclk1, Tnfaip1, Tram1, Fndc8, Ifng, St8sia1, Mlycd, Ghr, Rnf111, Pecam1, Cdca4, Wbp11, Col24a1, Sobp,
Syne1, Egln2, Smg7, 1700025G04Rik, Fnbp1, Tasp1, Kif5a, Trim2, Nfya, Zfp367, Fam78b, Cnot9, Fnip1, Tcerg1l, Ddx49, Chd9, Dnajc5, Dph3, Gad2, Mpdu1, Bptf, Cbx6, Hdgfl3, Stxbp1, Taf15,
Wdtc1, Mapre1, Mylk, Speg, Capza3, Etfrf1, Gcnt3, Pou3f3, Rnf5, Tex14, Tbpl1, Ret, Otx1, Ccdc150, Ciapin1, Vps37c, Vamp8, Nap1l3, Zdhhc21, Atp2b2, Wapl, Trim68, Mknk1, Baz2a, Elac1,
Zswim5, Sypl1, Riok3, Sptlc1, Akap11, Rnf24, Etnk1, Pitpna, Hsd17b7, Cpeb3, Map2k1, Rassf2, Ubp1, Rgp1, Crim1, Ist1, Sidt2, Pcdha11, Dolpp1, Kcnab1, Tmcc1, Necab3, Dll4, Fosl1, Ppp3cb,
Zbtb9, Plxnb1, Taf5, Entpd7, Peli2, Tbl1xr1, Phf13, Ctdspl, Tmem87b, AW549877, Nudt4, Smim45, Cnih2, Tnik, Pcf11, Lhfpl4, Nfyb, Slc9a1, Hectd4, Zmym2, Rad51d, Pde3b, Fam171a1, Thap12, Zfhx4,
Cpeb2, Islr, Entrep2, Vat1, Ranbp10, Olfm3, Cdx2, Ankrd13b, Ppp2r5c, Lrig1, Dync1i1, Tarbp2, Lin28b, Gcsam, Fgf20, Foxg1, Fads1, Entpd1, Arf6, Gpatch8, Sil1, Fnta, Glud1, Rrad, Rngtt,
Il10ra, Ifnk, Mms22l, Fchsd1, Gcc2, Slc39a10, Foxp2, Tfap2a, Spty2d1, Srpra, Eif4e, Hpcal4, Sos2, Siah1b, Rock2, Igf2r, Map9, Trak1, Etd, Ube2a, Tacc1, Rbbp6, Fryl, Mgat4a, Lrp2,
Litaf, Hprt1, Mink1, Ihh, Elmo2, Angel1, Mphosph9, Kif21a, Wnt3a, Chl1, Amotl1, Usp39, C77370, Tardbp, B4galt7, Pcdha7, Hdgf, Pik3r1, N4bp1, Zkscan1, Calcr, Zbtb43, Camsap2, Prdm4, Snx11,
Nemp2, Thsd4, Ccne1, Cmtm5, Parp14, Hoxa10, Vti1b, Lats1, Eif5b, Cdv3, Kif1c, Man2a1, Ccnyl1, Mtmr3, Slc9a6, Atmin, Zfp831, Nup50, Sh3gl2, Akap9, Gna13, Rapgefl1, Ywhaq, Thoc2, Zfp326,
Calm1, Phf3, Cop1, Cobll1, Klhl26, C1ql3, Flrt3, Vwc2l, Rnf152, Rabl3, Frmpd1, Naa30, Kcnc2, Diaph1, Reln, Nufip2, Cdh11, Urgcp, Eif4b, Cnot1, Ppp6r3, Fastk, Cldn2, B3galt1, Yipf6,
Otud4, Zbtb8a, Med26, Map4, Slc36a1, Pcdh9, Unc119b, Map3k4, Btg2, Arhgef7, Thbs2, Pip4p1, Abtb2, Llgl2, Ttc21b, Six6, Nf1, Ppp2r1b, Ypel3, Mindy2, Lypla2, Ogfod3, Cd177, Cdc25b, Agps,
Pcdha3, Git1, Pdik1l, Rtn3, Atp11c, Adgra2, Bckdk, Lrp1b, Sik1, Ppm1e, Bdnf, Cebpzos, Dctn2, Zfp592, Bcr, Ippk, Pnisr, Slco2a1, Pim1, Ago1, Fbxo33, Slf2, Sh3bgrl2, Tle1, Anks1,
Plekhh1, Appl1, Icam1, Tsc1, Zfp608, Dlc1, Naa35, Ogt, Nbea, Cab39, Shcbp1, Pcdha10, Homer3, Csf3, Stxbp3a, Suz12, Gm2192, Snx27, Tgif2, Sumo3, Col12a1, Sox5, Cps1, Ubap1, Pdlim5,
Irf2bpl, Samd4, Cyp26b1, Dedd, Cfap45, Erc2, Nrn1, Stox2, Myadm, Sinhcaf, Insr, Cacnb4, Zfhx3, Bmi1, Aqp11, Gsk3b, Pias1, Trpm3, Scn4b, Cdk17, Neo1, Cep192, Ywhah, Zc3hc1, Vps33b,
Mief1, Rspo3, Kcnc4, Slc38a12, Prx, Tlk1, Csf2, Fbxo21, Kdr, Reep1, Lrrc4c, Ccdc28a, Brwd1, Tacstd2, Faim, Chkb, Tob2, Ccdc47, Slc2a1, Braf, Grin1, Ero1b, Kremen1, Sgip1, Ccnd2,
Tut7, Slc25a22, Stim1, Tmem33, Ehhadh, Atxn1l, Tpm2, Caskin1, Mapk8ip2, Itsn2, Tll1, Afg3l2, Tnrc6b, Clec2m, Mob4, Lcor, Adgrl2, Baiap2, Pym1, Lsm11, Slc36a4, Bri3, Plekha1, Extl3, Mapk8,
Tppp3, Rab6b, Zfp697, Pskh1, Slc35g1, Vamp1, Ndnf, Mpp1, Ky, Kmt2c, Tsc22d3, Tada3, Dcbld2, 5031410I06Rik, Lrrc57, Camkv, Tmem167b, Sall4, Eya1, Tcta, Hmga1b, Cdc42ep2, Polr3f, Wsb1, Shld1,
Kif1b, Cul2, Nav1, Scn9a, Kcnj2, Ppm1d, Tmem150b, Rapgef2, Gskip, Kif5c, Calu, Pi4k2b, Atp1b4, Fam91a1, Nipal1, Usp19, Sox6, Dnaja2, Pafah1b2, Ap3d1, Arhgef12, Trip10, Sema3a, Golga1, Plch2,
Txnrd3, Reck, Klhl20, Tpp2, Ube2q1, Pfkl, Trank1, Cd59a, Rfx5, Osbpl7, Usp14, Mthfr, Ralgapb, Ppp6c, Ddx19b, Trpc3, Cpd, Hnrnpa1, Raf1, Zfp518b, Glb1, Desi1, Kl, Apln, Hs3st3b1,
Chd3, Six4, Myb, Ppp1r11, Nrarp, Ash1l, Slc4a8, Csrnp2, Arid1b, Arfgap2, Tfg, Plekha3, Clspn, Odz3, Tcaim, Arf3, Clpsl2, Cops7b, Slc41a2, Ttl, Fyn, Myt1l, Capns1, Tmc1, Tceal9,
Sar1a, Usp7, Zfp655, Agbl5, Atxn7l3b, Sln, Sp140, Emx1, Kctd1, Limch1, Adgrb1, Colec10, B4galt1, Caprin1, Bicd1, Arhgap12, Lats2, Map3k3, Pcbp4, Sall1, Smad7, Ubr3, Chst2, Rapgef1, Styx,
Hspg2, Adamts18, Spsb4, Naa15, Fut9, Dpysl4, Xpo7, Slitrk6, Cpxcr1, Spaca1, Prkar2a, Fxyd4, Amer1, Abcc5, C1qtnf6, Alyref, Man2a2, Gpr63, Cnksr2, Septin11, Map2, Lax1, Zhx1, Med13, Cldn12,
Vapb, Bcl7a, Sel1l3, Tle4, Dmtf1, Zfp275, Gpbp1l1, Ddx3x, Fubp1, Arhgef37, Ptprd, Tspan7, Samd8, Scd1, Wdr47, Pi4kb, Pex13, Bcl2l2, Lpp, Crtc1, Paqr8, Abcg4, Phf19, Usp25, Supt16,
Jade2, Cds2, Csde1, Helz, Rybp, Snx16, Erp29, Gnal, Rtl8a, Stx1a, Ficd, Cacna1e, Zfp532, Fat3, Ip6k1, Lyzl4, Eif5a2, App, Sppl3, Cacna2d1, Gpat4, Lalba, Il13, Prr14l, Satb2,
Rubcn, Asxl2, Nectin1, Psme3, Ahi1, Fosl2, Fbxl2, Usp42, Pafah1b1, Mbtps1, Socs6, Phf20, Hnrnpa2b1, Med1, Kmt2a, Atp13a3, Plpp3, Rnf125, Stxbp5, Phip, Rragd, Odz2, Dtna, Itpr1, Neto2,
Plxna2, Ak4, Abhd13, Hycc1, Nfkb1, Tsc22d2, Pdzd8, Pcdha8, Nlrp10, Cdc27, Xpr1, Stradb, Evi5, Tanc2, Cd28, Gpn1, Dcaf5, Mmd, Atg14, Srsf11, Wap, Ppp1r16b, Nudt7, Exoc8, Rnf10,
Ppm1a, Zc2hc1a, Prkaa1, Lhx6, Ppil1, Gna12, Ankrd46, Lta4h, Acsl3, Lcorl, Lipe, Peli3, Bltp1, Cops7a, Mras, Tgfbr3, Crk, Hspa4l, Csnk1g1, Dop1b, Ago4, Sptbn2, Cluh, Casr, Gpc6,
Hoxa3, Bfar, Rassf5, E2f3, Pacsin3, Phkb, Hus1, Zfx, Itga10, Lrig2, Tet3, Exoc6b, Pcdhac2, Slc12a1, Pla2g15, Asph, Chordc1, Klc4, Cdk8, Lrrn3, Erlin2, Rictor, Rarb, Zfp622, Zfp507,
Kcnn4, Pthlh, Pbx3, Tmem74b, Map2k3, BC018242, Gatad2a, Tpt1, Epha7, Dtx4, Sec24a, Pex5, Hapstr1, Slc7a14, Stim2, Whr1, Tfap2d, Arpp21, Pclaf, Bmx, Rap2c, Chpf2, Lnpep, Slc4a4, Pikfyve,
Sdcbp, Plcd4, Lrp6, Arhgap20, Arhgef9, Chd6, Enah, Rtf1, Nebl, Dcx, Cntnap1, Hmga2, Dcaf10, Kalrn, E2f7, 5430421N21Rik, Scg3, Rbms2, Pdap1, Clasrp, Rgr, Slc22a29, Arhgap26, Ttc14, Esrra,
Aars1, Mtch2, Chac1, Ankib1, Furin, Ppif, Acsl1, Arl3, Dcp1a, Tmem255a, D430041D05Rik, Cacul1, Map7, Lrrc58, Pnpla6, Arl2, Ppfia3, Btbd3, Pdp1, Slc4a7, Bsnd, Gpr153, Tbx21, Traf3, Dusp3,
Pcdha5, Smyd5, Cyb5rl, AI837181, Noazfp, Ddost, Arhgap33os, Kpna1, Tmem121b, Ptprr, Zmat3, Pacc1, Esrrg, Fzd5, Kank1, Ugt1a7c, Ca14, Eif4g1, Rasgef1b
